Kinase: MYLK (myosin light chain kinase)
Species: Homo sapiens
Database: KEA3, PhosphoSitePlus 2021 library
Content: substrates from PhosphoSitePlus

Substrates (3):
MYL9 MYL12B MYL2
